Set: NCCRP1
Species: Homo sapiens
Database: Enrichr library BioPlex 2017
Set type: proteins that physically interact with the named protein or belong to its complex
Resource: http://bioplex.hms.harvard.edu/

Genes (16):
CCDC51, CDK15, CFAP298, DPPA4, DUSP21, FCF1, FTH1, GPR18, MRPL38, PDE4DIP, PI4KA, STK16, TBC1D22B, UCP2, ZIC1, ZSCAN12
